# double-strand break repair via break-induced replication

Organism: Arabidopsis thaliana
Source: Gene Ontology annotations
Aspect: biological process
Evidence codes: IBA biological aspect of ancestor; IEA electronic annotation

The error-free repair of a double-strand break in DNA in which the centromere-proximal end of a broken chromosome searches for a homologous region in an intact chromosome. DNA synthesis initiates from the 3' end of the invading DNA strand, using the intact chromosome as the template, and progresses to the end of the chromosome.

Genes annotated directly (1):
- AT5G39770 (Restriction endonuclease, type II-like superfamily protein): involved in, IBA; IEA

Genes annotated directly: involved in, IBA (10):
MCM3, MCM6, MCM5, CDC45, MUS81, PSF2, MCM4, PRL, SLD5, MCM2

Identifier: GO:0000727
Parent terms: is a double-strand break repair via homologous recombination
